# Spherophakia

Organism: Homo sapiens
Source: Human Phenotype Ontology gene annotations

Spherophakia is a rare congenital condition that presents with weak zonules around a more spherical crystalline lens with an increased anteroposterior thickness of the lens, and highly myopic eye. The lens zonules are developmentally hypoplastic and abnormally weak and due to non-attachment of the posterior zonules to the equatorial zone of the lens, the lens changes its normal shape to spherical.

Genes with this phenotype in their diseases (2):
- ASPH (aspartate beta-hydroxylase): facial dysmorphism-lens dislocation-anterior segment abnormalities-spontaneous filtering blebs syndrome (OMIM:601552, 4/4)
- LAMB2 (laminin subunit beta 2): Pierson syndrome (ORPHA:2670, occasional)

Further genes annotated to more specific terms (8):
- RRAGC (Ras related GTP binding C)
- FOXC1 (forkhead box C1)
- LTBP2 (latent transforming growth factor beta binding protein 2)
- FBN1 (fibrillin 1)
- ADAMTS17 (ADAM metallopeptidase with thrombospondin type 1 motif 17)
- PAX6 (paired box 6)
- ADAMTS10 (ADAM metallopeptidase with thrombospondin type 1 motif 10)
- TRIM44 (TRIM family member 44)

Identifier: HP:0034375
Parent terms: is a Abnormality of lens shape
Child terms with annotated genes: Microspherophakia (8)
